MORM Syndrome
Homo sapiens, Rat Genome Database disease ontology annotations

Identifier: DOID:9006992
Synonyms: IMPAIRED INTELLECTUAL DEVELOPMENT, TRUNCAL OBESITY, RETINAL DYSTROPHY, AND MICROPENIS SYNDROME; Mental retardation, truncal Obesity, Retinal dystrophy and Micropenis; Mental retardation, truncal Obesity, Retinal dystrophy and Micropenis syndrome; MORMS
Parent terms: is a intellectual disability; is a penile disease; is a syndrome; is a eye disease; is a Multiple Abnormalities; is a obesity
Evidence codes: EXP inferred from experiment; IAGP association of genotype and phenotype

Genes annotated directly (1):
- INPP5E (inositol polyphosphate-5-phosphatase E): EXP from CTD; IAGP from ClinVar; IAGP from OMIM; 10 more
